blepharoptosis
Mus musculus (genes given as human orthologs), Harmonizome dataset MPO Gene-Phenotype Associations

An eye disease characterized by the drooping or falling of the upper or lower eyelid. (Human Disease Ontology, DOID_0060260)

Link: http://www.informatics.jax.org/searches/Phat.cgi?id=MP:0001344
Set type: phenotype
Association: gene-phenotype associations from phenotyping studies of knockout mice
Measurement: association by various assays depending on phenotype

Genes (17):
- ACTA1 (actin alpha 1, skeletal muscle)
- ARTN (artemin)
- ATXN7 (ataxin 7)
- DBH (dopamine beta-hydroxylase)
- DDC (dopa decarboxylase)
- DST (dystonin)
- EGR3 (early growth response 3)
- FOXC2 (forkhead box C2)
- GFRA2 (GDNF family receptor alpha 2)
- GFRA3 (GDNF family receptor alpha 3)
- KAT2A (lysine acetyltransferase 2A)
- NDUFS4 (NADH:ubiquinone oxidoreductase subunit S4)
- NEB (nebulin)
- NGF (nerve growth factor)
- NRTN (neurturin)
- NTRK1 (neurotrophic receptor tyrosine kinase 1)
- STAMBP (STAM binding protein)
